Squamous Intraepithelial Lesions of the Cervix
Homo sapiens, Rat Genome Database disease ontology annotations

A cytological test finding often from PAP SMEARS that shows abnormal lesions of SQUAMOUS EPITHELIAL CELLS of the CERVIX. It is a diagnostic criterion used in the Bethesda System for UTERINE CERVICAL NEOPLASMS and represents the PAP TEST result that is abnormal. Although squamous intraepithelial lesions test result does not mean UTERINE CERVICAL NEOPLASMS it requires follow-ups (e.g., HPV DNA TESTS; and COLPOSCOPY).

Identifier: DOID:9003040
Parent terms: is a Uterine Cervical Dysplasia; is a Squamous Intraepithelial Lesions
Evidence codes: IAGP association of genotype and phenotype

Genes annotated directly (1):
- FOXP3 (forkhead box P3): severity, IAGP PMID:31177386
